MARCHF10-DT
Homo sapiens, Enrichr library lncHUB lncRNA Co-Expression

Set type: genes whose expression correlates most with the named gene across public RNA-seq samples
Resource: https://amp.pharm.mssm.edu/lnchub/

Genes (100):
LRTM3, OR8B12, NLRP2B, OR2M7, SLC35G5, OR4X1, SPMAP1, OR5AC2, OR10W1, GOLGA6D, TEX50, CCT8L2, DEPDC4, OR8K1, NFILZ, OR6C75, TMPRSS12, OR4D11, TAAR5, GSTT4, OR7A17, GOLGA6B, FAM221B, GARIN3, USP29,
OR10K2, GOLGA8F, DAOA, SLC36A3, OR1A1, SMIM36, OR10G3, GOLGA8G, FAM186A, PRAMEF18, LYPD4, ZIM3, LRRC74B, OR1N2, OR6Q1, FBXW12, DKKL1, KIR3DX1, OR5C1, CYLC2, OR9Q1, TERB1, OR10C1, DEFB118, MGAT4D,
OR4D9, OR4K2, OR12D3, FAM236C, GOLGA6A, GALNTL5, ZCCHC13, OR8H2, GOLGA6C, SLC35G3, KLF18, PCDHB1, OR1A2, OR5BS1, OR6S1, CRX, NLRP13, SPATA3, CATSPER4, PRR23B, TAS2R39, OR5A1, OR4K5, OR52B2, KRTAP6-3,
OR5AP2, OR10K1, C20orf173, OR6C65, DEFB116, EXD1, CBLL2, OR52A1, OR51V1, PROP1, SLC35G4, TRIM75, OR6Y1, OR4C5, TEX54, GLT6D1, OR5W2, ANKRD30BL, ADAM30, CST8, TMEM225, OR2B3, OR10J5, OR4D5, SLC19A4P
